HMGA1 (high mobility group AT-hook 1)
Homo sapiens, ChEA3 tissue library, breast

Content: genes co-expressed with the factor in samples of this tissue

Co-expressed genes (300):
TOMM34, MTCH1, CLIC1, SRPK1, FOSL1, FANCE, BYSL, COL13A1, MAPK14, PPP2R5D, EIF6, AC009237.17, AC009238.7, NCEH1, CDCA7L, SLC43A3, E2F7, AXL, HPCAL1, KIFC1, ADORA2B, PHF19, ARHGEF18, KISS1, DNMBP,
ACSL5, STAMBPL1, PPIL1, CTNNAL1, SYDE1, ADAM8, PSMD2, KIF2C, TRAM2, KIFC3, CDC20, MSN, LRRC20, CPOX, TUBB, TCF19, BUB1, EXT1, SH2B3, AC009237.16, PFN1, HOXD1, MARCHF4, TOR4A, ZFAND3,
RPL7L1, PPP1R18, CORO1C, KCTD14, IGFBPL1, SNRPC, CHST11, WDR46, ENO1, RNF8, ALG1L5P, MRPS10, PALM2AKAP2, BABAM1, PGBD1, BCL2L1, CDCA8, MAMLD1, EPDR1, PVR, FZD2, AATF, FOXQ1, CCRL2, EPHA2,
ERCC2, LMNB2, NCAPG, NOG, FOXA2, TAP2, PLAUR, ETV1, CCDC86, PAGE5, NFE2L3, HMSD, TUBA1C, POC1A, PGAM1, MED20, AKR1B1P1, CLDND1, SMURF2, FLNC, IFRD2, ETV4, SMIM13, AC009238.8, C9orf40,
MICAL2, KRTAP2-3, USB1, NIBAN2, BRPF3, QSOX1, ENTR1P1, CDC42EP2, FKBP1A, EIF5A, KLHL4, PHLDA1, AURKB, CPNE1, HJURP, RP11-529A4.4, RRP36, TYMS, NFKBIE, CUTA, NT5E, EBNA1BP2, CCNJL, SRGAP2D, WDR1,
PFDN1, SLC35F2, GCNT2, DNMT1, ZNF697, PKM, CCDC85B, ACO1, SLC36A4, RP11-793I11.1, LDHA, KLHDC3, RP11-396M11.1, PSMD13, RGMB, MSANTD3, AGPAT1, ANKRD1, TMEM92, CCNA2, UBASH3B, UBE2C, NCAPH, MAPRE1, RP1-186E20.1,
FARSA, CTC-756D1.1, MAD1L1, S100A5, CEP55, NAGS, BAG6, CDCA5, MUSK, DIAPH3, TNIP1, HASPIN, G0S2, SSRP1, HYLS1, NGF, RP11-211N8.3, KIF4A, TEAD1, S100A6, PELO, GEMIN4, ARL2, CTB-147N14.4, GPAT2,
VIM, ERRFI1, ERCC6L, SPANXB1, RAB11FIP5, CAPN2, LAYN, ANLN, HMGA1P1, RIC8A, PGM1, CAPG, MGAT2, ARMC6, TBC1D22B, LONRF3, TGM2, ADGRF5, HSD17B11, F2RL1, ARHGEF28, C11orf68, TBCC, CKAP2L, DAP,
BCL2L12, QSOX2, PLAC8, FTSJ1, TPX2, CDC42EP3, MCMBP, PGK1, SHC3, HMGB3P32, NUDCD1, CLCN4, PFKP, KRTAP20-4, DCUN1D5, POFUT1, UNC13D, VARS1, CCN1, TOX2, SLC25A3, FRMD6, PHC2, EXOSC5, STK40,
ADGRE5, OTUB2, MTCO2P16, SYNJ2, KCNQ5, DLGAP5, CSTF2, ASB1, GSTO1, BAG2, IER3, SERTAD2, ZC3H12C, HMGN4, PTTG1, GMNN, MCFD2, CKS1B, NUDC, SCN5A, TOMM6, B4GALT6, IKBIP, FEN1, KHSRP,
LRRC42, RP11-402G3.3, PRMT5, PCGF6, CMTR1, BNIP3, GSS, CDC25A, C4orf46, DTYMK, COLGALT1, DCTD, NPAS2, RAB34, ETV5, STK32C, GAR1, CCDC124, ADAMTS12, RP11-84C10.1, EPHX4, DNTTIP1, DNAJC9, RAB28, CHST10,
AC108463.2, BUB3, CCND3, KCTD20, PSME3, TOMM40, CDC37P1, HCG4B, RCN1, KIF18B, GPN3, TMEM171, TUBG1, SLCO1B3, RRM1, RPS10, SNRPB, SOAT1, WRNIP1, EIF3I, DAXX, DDAH1, SKA3, LPXN, ERLIN1
